# PMC9686236-41598 2022 24611 MOESM1 ESM.xlsx-Suppl Table 10-Supplemental Table 10 Significant Genes In MR Analyses NR3C2

Organism: Homo sapiens
Source: Enrichr library Rummagene transcription factors
Set type: gene sets mined from supplementary tables of open-access papers
Resource: https://rummagene.com/

Genes (62):
ACADVL, ACSL6, ALG12, ARPC2, CAMK1D, CCDC77, CDC123, CDC16, CLN8, CRELD2, DNAJB4, DPP9, EFEMP2, EIF2B2, FAAP20, FHOD1, FIBP, GGCX, HLA-DRB1, HLA-DRB3, HLA-DRB4, HLA-DRB5, IFNAR2, ILRUN, IMPA1,
KDM5A, LAMB3, LIPA, LRIG1, LTA, MAP4, MCC, NAA60, NEU1, NUDT5, OAS1, PHETA1, PHLPP2, PIK3IP1, PNKD, PPP2R2D, PRKD3, PSRC1, PTPN12, RCC1L, RPAP1, RPS6KL1, RRP1B, SDCCAG8, SGCB,
SGIP1, SIDT2, SIRT1, SLC35G3, SLC35G4, SLC35G5, SLC35G6, SLC5A11, TYK2, UBE2I, UBE2Z, ULK4

Study: PMC9686236
